Organism: Homo sapiens
Source: Orphanet rare diseases and associated genes

Associated genes (2):
- POLD2 (DNA polymerase delta 2, accessory subunit): disease-causing germline mutation(s), PMID:31449058
- POLD1 (DNA polymerase delta 1, catalytic subunit): disease-causing germline mutation(s), PMID:31449058 PMID:31629014

Disease: Combined immunodeficiency due to polymerase delta deficiency
Identifier: ORPHA:718047
Parent terms: is a Combined immunodeficiency with low CD4 and normal CD8
